Organism: Homo sapiens
Source: GenCC gene-disease validity submissions

Genes (2):
- RAG1 (recombination activating 1): strong (autosomal recessive, Ambry Genetics); strong (autosomal recessive, Labcorp Genetics (formerly Invitae)) PMID:11133745 PMID:16276422; supportive (autosomal recessive, Orphanet) PMID:8810255
- RAG2 (recombination activating 2): strong (autosomal recessive, Labcorp Genetics (formerly Invitae)) PMID:2618670 PMID:8810255; supportive (autosomal recessive, Orphanet) PMID:8810255

Disease: severe combined immunodeficiency, autosomal recessive, T cell-negative, B cell-negative, NK cell-positive
Identifier: MONDO:0011086
